Gene list: GOBP_T_HELPER_1_CELL_CYTOKINE_PRODUCTION
Species: Mus musculus
Database: MSigDB 2026.2.Mm, GO biological process
Description: T-helper 1 cell cytokine production
Exact source: GO:0035744

Members (8):
Arid5a, Il18, Il18r1, Il1b, Il1r1, Slamf1, Tbx21, Xcl1
